Disease: Griscelli syndrome type 2
Species: Rattus norvegicus
Database: Rat Genome Database disease ontology annotations
Description: A Griscelli syndrome characterized by silvery gray sheen of the hair, hypopigmentation of the skin and immunodeficiency with or without neurologic impairment that has material basis in mutation in the RAB27A gene on chromosome 15q21.3.
Identifier: DOID:0060833
Synonyms: Griscelli-Prunieras syndrome type 2; Griscelli-Pruniéras syndrome type 2; Griscelli syndrome with hemophagocytic syndrome; GS2; hypopigmentation-immunodeficiency with or without neurologic impairment syndrome; PAID syndrome
Parent terms: is a Griscelli syndrome
Evidence codes: ISO sequence orthology

Genes annotated directly (1):
- Rab27a (RAB27A, member RAS oncogene family): ISO from CTD; ISO from OMIM; ISO from ClinVar PMID:10835631
